# ethmoid bone cribriform plate

Organism: Mus musculus
Source: Alliance of Genome Resources curated wild-type expression
Aspect: anatomical structure

Genes expressed here (5):
- Neo1 (neogenin): (TS24, RNA in situ) PMID:23457482; (TS24, immunohistochemistry) PMID:23457482; 1 more
- Sox10 (SRY (sex determining region Y)-box 10): (TS24, knock-in reporter) PMID:23862023
- Frzb (frizzled-related protein): (TS25, RNA in situ) PMID:9178261
- Unc5c (unc-5 netrin receptor C): (TS24, RNA in situ) PMID:23457482; (TS28, RNA in situ) PMID:23457482
- Tnc (tenascin C): (TS27, immunohistochemistry) PMID:18570250

Identifier: EMAPA:19201
Parent terms: part of ethmoid bone
